Alzheimer Disease, Early Onset
Homo sapiens, DisGeNET, all sources

UMLS: C0750901
Class: Disease or Syndrome

Score 0.3 or more (99):
APOE, APP, PSEN1, PSEN2, MAPT, NCSTN, BACE1, TREM2, PRNP, ABCA7, CST3, TNF, A2M, ACHE, ADAM10, AMFR, BIN1, APOC1, ATP5F1A, BAX, BCHE, BCL2, BDNF, CALM1, CASP3,
CD33, CHRNA7, CHRNB2, CLU, TPP1, CR1, CRH, CYP2D6, ACE, DHCR24, DPYSL2, EIF2S1, ENO1, EPHA1, ESR1, F2, GSK3B, HFE, HLA-DRB5, HMOX1, IDE, IGF1, IGF1R, IGF2, IGF2R,
IL1B, INS, INPP5D, INSR, LEP, MAOB, MPO, MTHFR, NOS3, NPY, PLAU, PLCG2, PPARG, RELN, PYY, NECTIN2, SLC2A4, SOD2, TF, TFAM, TPI1, VEGFA, VSNL1, SLC30A4, PICALM,
ADAMTS1, TOMM40, PGRMC1, CYP46A1, ARC, CD2AP, GAPDHS, PCDH11X, ABI3, MS4A4A, WWOX, SLC30A6, CASS4, IQCK, MIR100, MIR146A, MIR296, MIR375, MIR505, MIR766, MIR708, SNAR-I, MIR3622B, MIR4467

Score below 0.1, mostly text-mined (75):
SORL1 TAS2R62P ABCA2 FANCD2 TFF1 TAS2R64P ANXA1 APBB1 APOB FAS AQP1 ASL BRCA2 CDK5 CNTF CSF2 CTNNB1 DAPK1 DLST DPP6 FCN2 FOS GCHFR HTT HLA-A
HLA-B IDUA IGFBP3 IL1A IL12A JUN LAMC2 MEFV MME MMP2 MNAT1 PNMT RPS27 STATH TTK TTR TYROBP XK AGPS CTSF CDK5R1 CDK5R2 ATP6V0D1 GRAP2 TCIRG1
CIB1 NLRP1 SMUG1 PLD3 BACE2 TBK1 UBQLN1 NT5C3A NUDT11 RCBTB1 EHMT1 RIN3 RUFY1 MINDY4 PSD2 CDCA5 KLF14 SGO1 C9orf72 MPEG1 CALHM1 DAOA TRIM59 GOLGA6A UPK3B
